# Rfx3 (regulatory factor X, 3 (influences HLA class II expression)) (part 2 of 4)

Organism: Mus musculus
Source: TFLink, small- and large-scale evidence

Targets, continued:
Ppm1d, Mbd4, Pold1, Dhx36, Zfp974, Eapp, Zmiz2, Slc35e2, Cirbp, C1ql4, Lsm7, Mindy4, Nelfe, Zfp830, Zfp759, Rpp25, Mthfr, Casp6, Ighmbp2, Nt5c, Pex26, Acsl4, Gopc, Fchsd2, Tpt1,
Zkscan2, Pex6, Hic2, Rabac1, Tmem217, Rreb1, Stbd1, Cds2, Psmd12, Slc2a13, Irf2bpl, Iapp, Dapp1, Cmah, Ccs, Nkrf, Pak3, Chmp4b, Hdhd5, Ccdc112, Golga7, Rilpl2, Tfap4, Eps8, Fzd8,
Odf2, Dgki, Rala, Chrnb2, Rnf183, Hoga1, Axdnd1, Cd164, Oxsr1, Gatad2b, Nol11, Zfp217, Eva1c, Mark2, Ercc1, Stn1, Xxylt1, Chd1, Kif12, Cnksr3, Plxnc1, Epb41l3, Tedc2, Ap3s2, Dpp9,
Adar, Ptger3, Rufy3, Rbm14, Psen2, Hgh1, Focad, Ube2b, Usf2, Arhgdig, Msantd2, Tdp1, P2rx6, Polr1a, Pskh1, Morn2, Smim10l2a, Mapda, Syngr2, Man1a2, Cxadr, Eif5a, Tmem42, Tmem63b, Coq8a,
Fermt2, Epo, Abhd17c, Cracd, Ccdc28b, Utp18, Fam199x, Zfp61, Rnf34, Apobec3, Rnf150, Aifm1, Rpl7a, Clec10a, Cluh, Fdxacb1, Med20, Ccdc191, Morf4l2, Polr3gl, Cfap299, Ptcd3, Spata45, Rab40b, Mtm1,
Rnasek, Nmnat1, Smad4, Dnajc7, Zkscan6, Spo11, Polr3e, Fdft1, Cwf19l2, Vps26b, Tmem203, Fam171b, Wdr24, Evc, Poc5, Sil1, Actn4, Tnfsf13, Pramel12, Gnai2, Prnd, Ythdf2, Cul7, Mettl16, Ssbp1,
Gap43, Klf3, Idh1, Cplx2, Cry1, Ttc14, Arhgap35, Selenom, Pisd, Dop1b, Ocrl, Shprh, Rnf11, Stac, Fth1, Npc2, Ano1, Ppp2r2a, Zbtb42, Plcl2, Ccdc60, Trim69, Klhl29, Ube3b, Colgalt1,
Cib1, Cd2, Pdzd9, Zscan12, Hook3, Rab5a, Wfikkn1, Klhl10, Gemin2, Armc10, Gm1110, Nedd9, Scgn, Brinp2, Raf1, Fnbp1, Ccdc88c, Mrps27, Acbd3, Eps8l1, Plekha5, Dll1, Npdc1, Ccsap, Abhd17a,
Rer1, Ankrd44, Mnx1, Uqcc6, Zfc3h1, Ube2t, Msh3, Eif2b2, Diaph1, Hsdl1, Gm8206, Igfals, Dach2, Cilk1, Crispld2, Akt1s1, Osbpl3, Sf3b4, Actr1a, Ypel1, Enho, Gtf2a1l, Pyroxd2, Art4, Kctd21,
Tbca, Slc25a24, Kdm4b, Chrm3, Anks3, Nav2, Iqsec1, Orai1, Rps3a1, Zfp9, Gal3st1, Slc29a3, Mbtd1, H2-D1, Rcor2, Nr0b2, Plekhm2, Axin2, Zfp251, Commd1b, Dcp1a, Manba, Sntg2, Galnt10, Tmem167,
Zfp68, Polr2a, Mcrip1, Tbc1d13, Bysl, Cox7c, Nudt18, Mettl25b, Top6bl, Pkd2l2, Zfp623, Foxn3, Zscan25, Gm28051, Pgpep1, Pfdn4, Phb1, Cul4b, Slc25a11, Litaf, Zfp770, Bnipl, Dipk2a, Wdr46, Ivns1abp,
Rnf182, Rab4b, Xpot, Gan, Szt2, Dlgap1, Cnot3, Cfap97d2, Fgf22, Dcun1d1, Cbx7, Nefl, Ptrh1, Cdc25b, Psmb1, Twsg1, Rgs17, Prr3, Ttbk2, Hyls1, Otop2, Tasor2, F3, Cdkn2b, Gm20390,
Tor1b, Rad51d, Cfap157, Ahsa1, Abcb10, Supt3, Bud13, Pex11a, Tsen2, Stmn1, Tmem62, Zfand6, Vcf1, Tvp23a, Dapk1, Lzts2, Slu7, Klhl15, Dbndd2, Zfp184, Kat14, Apobec1, Cnn1, Wdr18, Gm10720,
Tnpo1, Tmem170b, Hapln4, Cyp51, Srl, Glg1, Ndufb10, Tial1, Ctns, Cog6, Lysmd2, Pphln1, Syde2, Actrt3, Shank3, Tnfrsf23, A730061H03Rik, Slc24a3, Stx2, Dnpep, Samtor, Rexo1, Plekhg2, Bcl6, Rcan2,
Myt1, Gipr, Snu13, Bcl3, Pbxip1, Anapc15, Ribc1, Ppp1r12a, Nup210, Deptor, Kcnh6, Phf23, Khdrbs2, Akap11, Smim10l1, Rock1, Thumpd2, Ppa1, Nagk, Mak16, Rfng, Zc2hc1a, Endod1, Snx17, Aunip,
Arid4a, Xrcc5, Snx9, Mief2, Tcea1, Zfp74, Polr1has, Erlec1, Uchl5, Rcor1, Adprh, Hdgf, Dhx38, Mr1, Usp31, Uprt, Edc4, Prdx3, Vgll4, Dnaaf11, Slc39a1, Thap12, Dok5, Esco2, Dpy19l4,
Zfas1, Sdhb, Rbfa, Fbxo42, Cryzl1, Urgcp, Wnt6, Parl, Pdp2, Xkr8, Borcs5, Gm10840, St3gal2, Hps3, Asic1, Tmem177, Enpp4, Cacna1b, Zfp114, Myo10, Ccne1, R3hdm2, Nemf, Mtg1, Acot8,
Ciao3, Zc2hc1c, Dcun1d4, Mtmr6, Eaf1, Ugcg, Tex10, Mctp2, Rgmb, Kansl2, Slc6a19, Fzd5, Trappc2b, Ncbp2, Fastkd3, Palb2, Il4i1, Klhl22, Iftap, Zbtb48, Batf2, Ankra2, Mdh1b, Dhx15, Zc3h7a,
Dyrk1a, Bckdhb, Map3k3, Caml, Racgap1, Ankrd26, Rnf2, Repin1, Paf1, Tbccd1, Ap2a1, Cp, Nos1ap, Lurap1, Unc80, C1ql1, Mtnr1b, Celsr2, Kifap3, Ssu72, Iqcg, Dpp10, Kpna4, Plxna2, Insyn1,
Psmc3ip, Tiprl, Slx1b, Cct4, Arid3c, Susd4, Col22a1, B4galnt1, Spata4, Fam110a, Taf6, Wdr54, Mtpap, Cacna1h, Wars1, Eif3j1, Zfp871, Slc22a17, Rpl10a, Lif, Tmed3, Gm5113, Fstl5, Ngef, Kbtbd6,
AI987944, Tmem18, Ppp4r1, Itgb3, Birc5, Ak8, Ubxn11, Exo5, Cdiptos, Arhgef2, Rps6kb2, Sympk, Srgap3, Lrrc71, Tmem175, Wdr33, Fam50a, Bltp3a, Snx11, Prkar1a, Tmem270, Bin1, Spmap2, Desi2, S100pbp,
Ano6, Optc, Chid1, Naga, Ndufc1, Plekho2, Pik3r1, Chd8, Cops5, Ywhah, Zfp292, Etfa, Osgin2, Nkap, Bmp2k, Slc16a1, Dmrta1, Gm42688, Cdc23, Rab5b, Pdss2, Thoc2l, Trnau1ap, Nrtn, Tmem130,
Tnfsf9, Nkx3-2, Rlf, Vps13b, Mapk8ip3, Pcyt1b, Prr14, Fgf5, Ubtd2, Nek9, Acyp1, Ubl5, Arl6ip4, Gse1, Slc13a5, Mrpl36, Ttll9, Spmip8, Sfxn5, Rpp21, Slc1a4, Gnai3, Ppil2, Whamm, Gkap1,
Gprin2, AW146154, Nnt, Srprb, Elk1, Oaf, Hdhd3, Mfap3, Tuba8, Zbtb10, Rpl30, Nat9, Parm1, Hs6st3, Orc2, Igsf9b, Cbln3, Sdc2, Prrc1, Mrps35, Med10, Fbxw4, Xbp1, Bend6, Alad,
Slc35a2, Nqo1, Pcdhb13, Tmem79, Pstpip1, Stx18, Sec22b, Gtpbp6, Eps8l2, Adh1, Gpx2, Gm10762, Lrrtm4, Tmem163, Klf2, Ppan, Gm20604, Rtel1, Snx14, Adipor2, Sgsh, Frg1, Plekhg5, Zfp146, Zfp111,
Apaf1, Ybx1, Rps8, Kirrel2, Dennd1a, Naa20, Klhl20, Tgm2, Ccdc9, Stpg1, Tmem185b, Ift140, Ciao2b, Ndfip1, Gabpb2, Rnpc3, Atxn3, Snf8, Yaf2, Depdc5, Khnyn, Pgk1, Nfia, Uimc1, Commd6,
Atp1b2, Iqcb1, Schip1, Aar2, Cage1, Cd68, Ell2, Ndrg4, Borcs7, Pnrc2, Tdrkh, Tusc1, Slc52a2, Adgrl1, Commd4, H2ax, Got1l1, Lrif1, Zfp629, Acbd5, Inip, Tepsin, Mpp2, Gm42878, Dlgap3,
Ttc4, Trmt1, Jak1, Camk2d, Dnajc28, Eed, Xpo5, Vamp2, Ramp3, Rhbdd2, Atf5, Hnrnpa0, Vps26a, Polr2e, Tanc1, Kdm5c, Nup93, Tbkbp1, Cnep1r1, Tmem151b, Sfxn1, Tmem214, Stard4, Smim12, Arrdc1,
Phldb3, Akr1b1, Rhot1, Hexb, Zfhx2, Popdc1, Rnf40, Vangl2, Nars2, Gm9978, Slc25a51, Wdpcp, Sirt2, Erich1, Csnk2a1, Wfikkn2, Znhit3, Gm10645, Spdye4b, Zfp595, Atox1, Nudt7, Amer1, Tspan3, Cenpp,
Plcb1, Qki, Slc43a2, Gm11444, Spata1, Smtn, Cdkn1b, Setx, Atad2, Cyp46a1, Pla2g2c, Tomm34, Ppp1r14b, Mad2l2, Kcnab2, Sf1, Afap1, Vps39, Smarcad1, Dck, Apoc2, Fbln1, Vps51, Iqgap2, Tulp2,
St18, Loxl3, Amph, Syce2, Hspa2, Psmc3, Ids, Nckipsd, Taf5l, Fam98c, Sms, Tceanc2, Ubl3, Sema6d, Tor1a, Wdr7, Dtwd2, Rps9, Rab24, Pigf, Sirt6, Ccn5, Chd3, Ghdc, Abl2,
Robo1, Dpp6, Lsm12, Lhx4, Ipo13, Gtf2h2, Snrnp40, Mylip, Cnot9, Arb2a, Prkar1b, Tbc1d10c, Nlgn2, Clcn2, Tmem94, Bpnt2, Katna1, Gm29427, Capn7, Kcnq3, Ypel2, Smim5, Nkx2-9, Rbmx2, Ipo4,
Pgam1, Xtbd1, Agrn, Lgmn, Galnt16, Lrrc74b, Emc1, Slc5a10, Chfr, Cd59b, Pik3cd, Synj1, Tbc1d23, Rab3gap2, Cgref1, Ppp3ca, Scgb3a1, Mafg, Kpnb1, Lta, Rabgef1, Nup214, Pdk2, Nek3, Mtdh,
Adgrv1, Atp13a2, Sgpp2, Nup37, Tmem200c, Tollip, Gm20708, Slc66a2, Fam149a, Tsc1, Disp3, Inf2, Rab32, Prr12, Kctd7, Plekho1, Otud6b, Spz1, Tbc1d2b, Miga2, Sall2, Gm20518, Map4k5, Tmem260, Fer1l5,
Btaf1, Tbc1d10a, Brms1l, Usp8, Uggt2, Lmtk3, Ccdc71, Relt, Vhl, Zw10, Stoml2, Sf3b6, Pms1, Polr1g, Zfp938, Ppcs, Ctu1, Lekr1, Trabd, Abhd5, Zfp324, Lrrc49, Glipr2, Fance, Ino80c,
Casp3, Rps4x, Tdrd3, Scamp1, Scrn2, Mrpl50, Pmm1, Traf4, Ripk1, Gm5444, Rgs9, Hacd3, Abcd2, C1qtnf1, Eif3k, Gm9776, Ankle1, Gbf1, Ppcdc, Pcmt1, Abcd3, Trip13, Klhl24, Pigm, Zfp60,
Ccz1, Otos, Atxn7l1, Mospd2, Pgd, Rtbdn, G2e3, Ly6e, Ube2q1, Dusp5, Noto, Ice1, Efr3a, Nt5e, Cab39, Bola2, Pcif1, Cds1, Gprc5c, Cope, Xlr3a, Tmtc3, Clcn7, Ints14, Rptor,
Cmas, Rasgef1a, Dusp13, Chpt1, Cox15, Myt1l, Polr1d, Galt, Usp46, Zfp691, Gm11168, Pggt1b, Ppard, Cpsf1, Sin3a, Atf6b, Fitm2, Ppp1cc, Psma4, Rft1, Rdm1, Apip, Ociad1, Creb3, Nup85,
Myo19, Rhbdf2, Stom, Prex1, Piezo1, Rpl9, Lss, Rras, Phf2, Gm5600, Tram1, Mcu, Them4, Srsf5, Tent5c, Klhl35, Zfp354b, Gins1, Scube3, Taf12, Odc1, Ist1, Notch1, Cdk4, Septin11,
Ppp4r3a, Adnp, Nuak2, 4833439L19Rik, Grm3, Arid1a, Gm14403, Nrarp, Gnptg, Lsm2, Pcbp3, Acsl3, Nalcn, Rmnd1, Paqr7, Stard7, Ints2, Srsf9, Airim, Zfp341, Pla2g12a, Cdk17, Tax1bp3, Csnk1g2, Dennd11,
Clasrp, Mocs2, Mospd3, Chaf1a, Vezf1, Nuf2, Arf2, Abhd16a, Nrcam, Ccdc85b, Zswim9, Kctd13, Zfp526, Fbxl5, Derpc, Cd99l2, Cenpi, Smad1, Exoc6b, Tnrc6c, Atg12, Mrps12, Lamtor2, Sesn2, Dmxl2,
Jup, Cc2d1b, Ttc19, BC051019, Syne4, Vwf, Chp1, Bbs7, Arsk, Cemip2, Fam222a, Med7, Sh2d3c, Csmd2, Me3, Prdm9, Gsto1, Icam5, Tmem243, Prr35, Rfx1, Grip1, Slc35d2, Ola1, Trappc13,
U2surp, Grk3, Lrfn4, Ercc2, Rpap3, Cdk5rap3, Pkmyt1, Dstyk, Arid3b, Snrpc, Rnf146, Rbm42, Entrep1, Dennd2a, Trim62, Zbtb24, Blm, Asb6, Atp5me, Pcdhb1, Slx4, Tbl1x, Ubqln2, Gm44503, Atg4b,
Depdc7, Garin5a, Slc25a36, Wdr19, Cdk6, Lrrc27, Zfp580, Nrbp1, Rps17, Ogfod3, Prpf6, Rab11fip4, Ccl27a, Fa2h, Col2a1, Mid2, S100a6, Cdc42bpa, Ccdc28a, Smco4, Sp3, Mcm4, Mrps18b, Kif18b, Blmh,
Ankrd12, Eci2, Sec24c, Kiaa0895, Zfp777, Ogt, Apbb3, Akirin2, Cep20, Gabbr1, Dusp11, Zbtb41, Casd1, Zfp560, Zfp949, E2f1, Abhd13, Pcgf3, Nptx1, Rcn1, Pax2, Tars1, Myo1c, Noxo1, Zfp40,
Drc12, Psmg4, Lhpp, Zfp398, Smcr8, 4933408J17Rik, Gfpt1, Zfp182, Serinc5, Lpgat1, B3gnt8, Zfp689, Kpna2, Spaca9, Tpgs1, Cpq, Rela, Sardh, Mtor, Ccnl1, Cox5b, St3gal5, Prim2, Tmem237, Gtse1,
Mgme1, Dpm2, Etl4, Mvd, Psrc1, Samd1, Tm4sf4, Kdm4d, Nrg4, Pcdh7, Lipe, Clip2, Cibar1, Cdadc1, Dap, Cmip, Ugp2, Smg8, Cox16, Zfp276, Clp1, Appbp2, Nhlrc3, Dipk1a, Mink1,
Mtx1, Fech, Naa38, E2f8, Snx16, Tmbim4, Dlgap5, Arl2, Ubxn7, Ppm1b, Cdin1, Selenov, Sec24d, Tmod3, Cwc22, Ccdc32, Orc4, Prorsd1, Smarcd2, Sipa1, Arhgef4, Rabl6, Fig4, Wdr47, Zbtb47,
Dgcr6, Pnn, Slc22a12, Fbxo5, Speg, Wdr3, Mfap3l, Mcmbp, Cuta, Rps24, Zhx2, Gna15, Prorp, Apba3, Nkpd1, A430033K04Rik, Luc7l3, Th, Alg1, Kif13b, Mtrr, Exoc6, Rab4a, Golph3, Tacc1,
Frg2f1, Htra2, Rgs9bp, Ints4, Insig2, Eif1a, Med28, Inhca, Rrbp1, Tmem238, Foxo6, Dbp, Slc66a3, Sra1, Daw1, Rtf1, Wiz, Pgp, Timp3, Maff, Kdm1b, Slc35b4, Dennd6a, Crebl2, Fam89a,
Wsb1, Tmem216, Pwwp2a, Zfp599, Pcnx1, Nap1l5, Cutc, Rasl2-9, Tef, Mkrn2, Trim46, Uba1, Lmo4, Rbl1, Trpt1, Pthlh, Xntrpc, Cenpe, Lypd6, Slc44a1, Chst7, Rnf215, Akr1a1, Map3k11, Rex1bd,
Ston1, Fuca2, Bace2, Syt14, Lgi1, Rps27l, Thap4, Mrm3, Rps15, Ssna1, Gata4, Mapk1ip1l, Hnrnph3, Hdhd2, Slc2a5, Brap, Tom1, 9030612E09Rik, Psmb2, AAdacl4fm3, Sh3kbp1, Fancc, Eef1b2, Gabra2, Rab40c,
Zfp169, Leprot, Clk3, 2900026A02Rik, Hs6st1, Eif2a, Ift22, Tmem201, Sec14l1, Uck1, Tmem242, Alkbh4, Dhx30, Smyd3, Ppp1r13b, Samd14, Slc7a6os, Rgl3, Strc, Rnf7, Zc3h12a, Bicdl2, Polr3c, Ankrd34a, P4ha2,
Gba1, Mrps10, H2bc7, Ppp1r42, Amer3, Nudt8, Mrps2, Socs6, Mkrn1, Tenm4, H2ac11, Hspe1, Nlk, Cdc27, Ncs1, Snapc5, Alkbh5, Extl2, Setbp1, Tomm6, Specc1, Cpt1a, Gm28557, Cpt2, Oaz1,
Idua, Trrap, Cr1l, Slc5a6, Recql4, Fam222b, Bcor, Mief1, Ppp2r2b, Gmppa, Rbl2, Kif1a, Tmem150c, Dhcr7, Llgl2, Mettl28, Foxred1, Gcnt1, Ttc39a, Rpl22, Slc45a3, Trim67, Wdr62, Rplp1, Gng10,
Slc4a2, Camkmt, Taok3, Sarm1, Henmt1, Rabgap1, Pdk1, Or2w25, Tph2, Ccdc171, Robo3, Nphs1, Nxpe3, Odad3, Mknk2, Prf1, Ddias, Uap1l1, Olfml2a, Nlrp14, Igsf6, Ptpn1, Ppp1r21, Nt5dc3, Casp7,
Bcap31, Parpbp, Dhrs11, Rnf19a, Gm5475, Amn1, Larp1, Mcfd2, Ptcd1, Zfp708, Dcun1d3, Slc35f1, Exosc2, Prcc, Cish, Rabep1, Tbc1d9, Brsk2, Sowahc, Srsf2, Grin2d, Nectin1, Sbf2, Srsf7, Bdnf,
Numb, Zfp462, Ppp1ca, Myo15b, Mertk, Cda, 2310022A10Rik, Aldh18a1, Gng2, Kank1, Ccdc73, Acnat1, Gyg1, Wdr82, Cdc42se1, Txnl4b, Emc6, Lrrc10b, Ercc4, Ubald2, Bmi1, Slc45a4, Naxe, Psmc6, Ndufs4,
Hira, Pde12, Fem1b, Zfp41, Bltp1, Gstt2, Rasgrf1, Prdm2, Baz1b, Ier5l, Svil, Spata2, Dixdc1, Nusap1, Slc2a8, Neu2, Ears2, Atg101, Clint1, Cfap410, Slbp, Zfp472, Ppp5c, Ctnna3, Cntrl,
Zbtb1, Avpi1, Srrm1, Pnp2, Plppr1, Tmem108, Thrap3, Suds3, Thumpd1, Naip5, Actr6, Paxx, Plekhg3, Gm17349, Tmem87b, Hsbp1, Wdr70, Chic1, Tsga10, Syncrip, Chd1l, Saxo6, Ssb, Ccndbp1, Rbm11,
Gpkow, Bicdl1, Ubxn6, Rpl26, Ccnl2, Nif3l1, Lima1, Gpr156, Fastkd2, Mocs3, Asnsd1, Qtman, Ccdc33, Plppr3, Chmp5, Fbxo7, Qsox2, Actl6b, Rgs22, Myh9, Ldha, Pkn1, 1110004F10Rik, Gpaa1, Rpl10,
Atp6v1e2, Bak1, Dnajb12, Bhlhe41, Plet1, Nckap5, Plgrkt, Ankrd34b, Dgkz, Rab39a, Pwwp3b, Zmym3, Vdac3, Tcf7, Spout1, Plekhm1, Lig1, Bcl10, Pkp4, 1700056E22Rik, Ebag9, Mef2d, Hcfc1r1, Ect2, Ndufv3,
Ube3d, Map2k4, Stk38, Ptprf, Nhsl1, Scn3b, Emc7, Chi3l1, Prrt1, Siglecg, Ttc39b, Scamp4, Taok1, Esr1, Stk17b, Itprip, Rpl31, Papola, Rsl1d1, Pde3b, H3-3a, Pak1, Kcnab3, Tgds, Slc27a4,
Son, Ccdc25, Sertad1, Dpy19l1, Srr, Fam131c, Polr3a, Tmem183a, Jakmip3, Capza1, Zmym4, Qars1, Sat1, Lars1, Tmed7, Mogat1, Atp6v1g1, Get3, Sbf1, Vps13d, Pmpca, Reln, Snrnp70, Rhbdd3, Ribc2,
Pdzd11, Cebpg, Rrp1, Nup88, Plk2, Slc50a1, Copg2, Lyrm9, BC035947, Man2a1, Slc10a3, Spcs2, Mapk15, Fer1l6, Trmt10a, Ndufaf8, Gspt2, Aspscr1, Sf3b3, Cep164, Krt81, Pdpr, Trim13, Exosc7, Slc7a4,
Kcnip2, Sh2b3, Ndufs6, Egr1, Efhb, Entpd7, Prkd2, Cyp20a1, Kmt2a, Stat3, Aig1, Rybp, Khsrp, Pdia4, Gad1, Fbxo44, Ppp2r3c, Mms19, Cfap36, Gmpr2, Cgrrf1, Creb3l3, Foxn2, Zfp235, Filip1l,
Tti1, Srcap, Mzf1, Lrrc52, Nedd4l, Ppp1r15a, Cetn4, Myo1h, Mob3c, Cpd, Zfp786, Ccdc87, Dele1, Furin, Ptpa, Bbs5, Rev1, Dynll2, Supt7l, Nppc, Zfr2, Utp20, Iscu, Abcc12, Bscl2,
Mex3d, Wdr83, Rhoa, Btbd19, Vat1, Mvp, Tom1l1, Efcab11, Tgs1, Chek1, Spock1, Celf3, Vps28, Cirsr, Mapk12, Rin1, Tc2n, H2ac21, Lrrc8d, Gnl3, Fuca1, Ido2, Plekha2, Aplp2, Ptdss2,
Wfdc3, Ttll8, Zbtb20, Tmem161a, Tada2b, Sec16b, Commd3, Tubb3, Twf1, Ttf1, Snx33, Hsd17b4, Gatad2a, Rab18, Nom1, Glcci1, Ubox5, Atp5mf, Mrnip, Tbcd, Irx2, Lpcat1, Sgo2, Mettl14, Trafd1,
Ets2, Fam171a2, Naa25, Cenpx, Dusp15, Zfp672, Cnp, Ano10, Dpf2, Hacd1, Arhgap29, Hipk4, Reck, Il27, Caskin1, Map2, Rgs3, Tada3, Jag1, Drg1, Mlst8, Or4f61, Mars1, Cmtr2, Gorasp1,
Map2k7, Taf1, Cdr2l, Ap3b1, Pde10a, Haus5, Tmem38b, Apool, Msantd3, Aspdh, Cox6b1, Dcaf7, Dnajc30, Sdhaf3, Krtcap3, Bloc1s3, Phf5a, Rcn3, Phox2a, Pa2g4, Fut2b, Tatdn1, Lsm5, Fam133b, Zfp644,
Nudt3, Zfat, Glud1, Ankrd40cl, Mtmr11, Wdr11, Alg5, Aldh2, F2r, Orai3, Catspere2, Plaat5, Sp1, Prickle3, Zbtb26, Tppp3, Ylpm1, Cul9, Cdon, Spidr, Fetub, Cd59a, Slc40a1, Samd12, Ccdc136,
Rpia, Bzw1, Arhgap18, Rpl3, Fam174b, Carf, Abcc4, Vps4b, Suco, Hagh, Gm9936, Iqck, Armc2, Ndufa6, Dnai7, Grb14, Thg1l, Adck2, Phf20l1, Spryd7, Sugt1, 1810049J17Rik, Ulk2, Emc10, Adcy9,
Lancl1, Cep63, Maneal, Gnl3l, Snrk, Rnf139, Rad51c, Sec61a2, Klc3, Immp2l, Chordc1, Phactr3, Ostf1, Fntb, Rpl27a, Ppm1h, Smarcc2, Apom, Nebl, Tspan15, Chd4, Gatd1, Slc38a6, Bcar1, Nmt2,
Gm3248, Gm11992, Tctn3, Tax1bp1, Hey2, Cnnm3, Tmem74, Sox6, Slc36a1, Rad1, Tor1aip2, Tgfbr3l, Gtf2i, Ophn1, Them6, Hspa9, Kcnip1, Tsc22d4, Pcdha3, Taf1d, Syt11, Elovl5, Rdh12, Gm11037, Kif26a,
Timm21, Ptbp2, Dbr1, Zswim4, Aff1, Aifm3, Abcb7, R3hcc1, Slc25a10, Runx1t1, Stk11ip, Arhgap6, Sfxn2, Lrrfip2, Adam33, Lrrc43, Haus2, Tpx2, Rom1, Ism1, Polrmt, Herc6, Sel1l, Tnfrsf9, Mrap2,
Dera, Unc119b, Snap25, Steap1, R3hcc1l, Ttc5, Atrip, Dennd1b, Aida, Crbn, Zfhx4, Flrt2, Rdh11, Pigyl, Pafah1b1, Ccnh, Acer2, Ptpn13, D930048N14Rik, Cpt1c, Pak4, Stxbp1, Psd, Rcan1, Brix1,
Bcas2, Rdh13, Bloc1s5, Mif, Tmem68, Nubp2, Pelp1, Bnip2, Rcl1, Alg12, 4933406P04Rik, Tpd52, Stim1, Onecut2, Map4k2, Dpyd, Npr1, Rps6ka5, Hmgb1, Map6, Polr3g, Ctps2, Pcyox1l, Sigirr, Erlin1,
Psmd10, Saraf, Spg11, Gipc1, Rnasel, Vav2, Cd248, Tfcp2, Nop58, Nucb2, Zfp820, Psat1, Septin1, Mcat, Nfkbie, Gga3, Adamts2, Fam151b, Tgfb1, Mllt6, Ppfibp2, Chadl, Ccdc116, Crip2, Pabpc1l,
Itpk1, Taf5, Mknk1, Kiaa0100, Skic2, Grk6, Ric8b, Tmem63a, Zmynd10, Cpz, Zfyve27, Nckap1, Agap1, Tinf2, Cnih1, Nadsyn1, Psmd14, Ggnbp2, Dgkh, 2700049A03Rik, Alg10, Rps23, Mns1, Copb1, Sigmar1,
Zfp609, Phyhipl, Sccpdh, Socs2, Cse1l, Tjp1, Nmbr, Irs2, Rpl6, Pfn1, Smg5, Ercc6l, Kctd17, Nt5c3b, Wnt11, Plxnb1, Fastk, Mmachc, Dennd5a, C2cd4c, Gemin6, Nek11, Peak1, Slc25a35, Tmem39b,
Pheta2, Pabpc4, Tmem86a, Opa3, Trim35, Thoc3, Zc4h2, Tlk1, Tpm4, Ccng2, Rab3il1, Mks1, Rpl18, Tmem59, Gm28038, Oma1, Qtrt2, Dalrd3, Eef1akmt1, Traf7, Zfand5, Cfap46, Dnase2a, Meox2, 1810010H24Rik,
Bcdin3d, Vwa3b, Gsg1l, Sez6l2, Cdr2, Afdn, Chd5, Ttc9, Cip2a, Cmtm4, Pdgfa, Stard3nl, Actr8, Usp37, Ndufb5, Cdc25a, Zdhhc24, Zfp707, Calr3, Polr3k, Drosha, Npepps, Mier1, Pelo, Txndc5,
Ndufaf5, Champ1, Trib2, Slc19a1, Grk5, Tpgs2, Fyco1, Dcun1d5, Gdf7, Hs3st2, Kcnd1, Mrgpre, Jmjd6, Ell, Acadsb, Slc36a4, Slc71a2, Sacm1l, Slc25a3, Eif4e3, Myc, Sars1, Abcb9, Aftph, Mrpl46,
Trim56, Pdf, Zc3h3, Rps15a, Cdkl3, Cdkl2, Mrps21, Ufsp2, Rbbp7, Dzip1l, Mthfd2l, Abcb4, Mims1, Nek6, Gm20696, Rad21, Nceh1, Nfkbia, Ctnna2, Rps20, Plin2, Idh3g, Npffr1, Usp2, Fundc1,
Gtpbp4, Daglb, Atrn, Igsf1, Ccnd3, Slc9a1, Stk11, Ap5b1, Cc2d2a, Hadha, Hccs, Sdccag8, Ehd2, Fbxo3, Cercam, Mamld1, Inpp4a, Camk2g, Ifrd1, Klhl17, Ubac1, Pcbd1, Fbxo48, Ncbp1, Smim29,
Klhl32, Pygl, Ddx18, E2f4, Iffo1, Gm11175, Esyt2, Suz12, Atmin, Smim8, Golt1a, Caap1, Lrrc1, 1700001K19Rik, Abhd11, Rcbtb1, Arl8b, Tango2, Skic3, Snrpa1, Dennd2d, Ankef1, Mrpl35, Mst1, Eme1,
Mrps15, Pus7l, Usp18, Ube2q2, Relch, Dnajc9, Epha5, Med26, Wipi2, Rhoc, Ttll11, Ticrr, Rab7, Cand1, Tspan14, Trnt1, Zmiz1, Ush2a, Efnb1, Ggps1, Osbpl5, Rwdd1, Ciz1, Hnrnpul1, Mxd4,
Prtn3, Elf2, Cdv3, Slc25a14, Gadd45g, Crabp2, Mia3, Rpl12, Mrpl22, Kif16b, Anapc13, Csf1, Cdk16, Ppp6r1, Cfap44, Galc, Gm43552, Shisa2, Zfp91, Lpar1, Slc17a3, Mrps24, Arvcf, Fcho2, Synj2bp,
Nyap1, Pcbp4, Tbc1d22a, Zbtb2, Hsd3b7, Ppm1k, Btg3, Rnft2, Lyzl6, Samd7, Tspyl2, Ntrk1, Rps13, Larp4b, Fads2, Cep112, Akap17b, Dync1li1, Sdc3, Fam229b, Alg6, Tamalin, Peli1, Tnk2, Lmbrd2,
Anks1, Rpusd3, Capza2, 1700113H08Rik, Tm2d2, Appl2, Mtx3, Acss2, Fanca, Rlim, Manbal, Apc, Ckb, Scfd1, P2rx4, Gla, Mpv17, Avl9, Sf3a1, Fam53b, Ndufv2, Znrf1, Bach2, Sem1, Med24,
Snapc2, Ing4, Ptpn18, Fasn, Pacsin3, Trib1, Sema4f, Rflnb, H13, Eral1, Sfxn3, Mreg, Snrpb, Srcin1, Ddx10, Spag16, Pop7, Ptch2, Zfp804b, Ccdc97, Slc4a8, Hars1, Pnpla6, Slc6a8, Zfp511,
Rnf227, Pidd1, Nacad, Gpr85, Tdg, Uxt, Inpp5k, Bbs9, Rab3b, Ift57, Aarsd1, Fbxw2, Dym, Snx13, Ppp2r3d, Map7d1, Nosip, Prkca, Capns1, Cdc40, Oasl1, Fam162a, Fimp1, Tbc1d16, Mcrip2,
Hmgcr, Itgb2l, Arl6, Cenpo, Sbk1, Ccdc57, Phactr4, Calm1, Mtif2, Nudt4, Mak, Rbm25, Nop9, Ranbp1, Cep126, L3hypdh, Zfp827, Svop, Tubgcp4, Man2a2, Cerk, Igf2, Me2, Frs3, Commd2,
Hbs1l, Kif5c, Decr2, Garin1a, Rasgrf2, Slc25a44, Vps25, Syap1, Ovca2, Ift74, Relb, Ugdh, Ntan1, Gnb4, Usp36, Pced1a, Pitpnb, Oxnad1, Cpeb1, Ddah2, Heatr6, Cpsf6, Ppp1r12c, Atp8b5, Ten1,
Ganc, Pias4, Bcl2l11, Bsg, Bicc1, Dis3l, Arid2, Ttc8, Cfl2, Dgkg, Supt5, Tm2d1, Megf10, Dmxl1, Mrpl44, Armcx1, Nfrkb, Afg2a, Socs4, Zfp975, Abhd6, Abhd2, Tmem44, Rhcg, Pstpip2,
Zfp280b, Whrn, Pcdha2, Mecom, Nbn, Per3, Mboat7, Mphosph10, Fbxl3, Mvk, Rab10, Wdr89, 2310061I04Rik, Lcorl, Il6st, Nat2, Zpbp2, Fam227b, Rgl2, Pcsk7, Lsg1, A130057D12Rik, Asb15, Gm9958, Trim2,
Mmp23, Dmwd, Rnf112, Gdf5, Add3, Slc24a2, Tmem97, Pigo, Ptpn23, Vrk2, Asphd1, Cuzd1, Lyzl4, Tspan8, Evi5, Cenpk, Coro6, Spag5, Plin3, Rsrc2, Rnf141, Ehbp1, Dhx37, Tmem9b, 1700018B08Rik,
Cldn5, Gins4, Atp5pd, Dnai1, Gls2, Mrpl2, Rhoq, Mthfd1l, Matr3, Pdgfc, C2cd4a, Tox4, Mrpl28, Ppa2, Lgals3, Tbce, Ppp1r8, Lrriq3, Atp6v0a2, Rpl7, Baalc, Adig, Wdfy2, Plekha1, Brd10,
Cfap144, Cfap184, Cbll1, Sirt4, Tmem271rt, Isg20, Guca1a, Hspbap1, Rhobtb1, Cnot12, Akap3, Glt8d1, Ankrd23, Shld2, Rps25, Tm9sf3, Srsf4, Dcps, Trmt112, Gtf2f2, Park7, Zbed3, Zdhhc7, Ppat, Ndfip2,
Rxfp2, Bcl7b, Isoc1, Enc1, Tmem178b, Gabrp, Fosl2, Pcnp, Nup205, Cox5a, Exosc1, Lgals8, Ubr3, Tll2, Aen, Ifngr2, Psmd11, Bptf, Tango6, Myo9b, Zfp819, Zfp809, Pick1, Mon2, Sult4a1,
Ckap2l, Tmem39a, Ccnt1, Ffar2, Sdf2l1, Arih1, Slc3a2, Nf2, Ino80e, Cited4, Yipf3, Cnot6, Mrps25, Cfap77, Pex14, A830005F24Rik, Dnai4, Gna12, Dnajc17, Spring1, Sos1, Tspan2, Acbd4, Gch1, Fbxo11,
Fkbp1b, Fbxo28, Zfp617, Popdc3, Ttc3, Poln, Pierce2, Ier3ip1, Gtf2h1, Itgb8, Gnb2, Dazap2, Dll3, Chn1, Eid2b, Il6ra, Ppargc1b, Lamtor1, 6820408C15Rik, Cfap69, Capn2, Rnf7l, Sidt2, Mrpl53, Ppp1r7,
Haus1, Dok4, Ganab, Pias3, Ypel5, Ccnd2, Noazfp, Acap3, Slc35h1, Hacl1, Lrrc57, Cd2bp2, Sufu, Arpc2, Grcc10, Vwa5b1, Mat1a, Pou4f1, Atp6v0c, Rasa3, Naa80, Galnt11, Snap47, Mapk13, Cfap298,
Zfp688, Ptprn2, Wapl, Anapc4, Zfp407, Hes1, Kat8, Mcl1, Zcchc8, Fam181a, Prpf4b, Iqch, Hdac11, Gpn3, Farsa, Mcm10, Ankrd46, Brk1, Hddc2, Slc48a1, Oas1d, Babam1, Aptx, Rrp1b, Ccdc22,
Hspa5, Gm5617, Tubb2b, Vps33a, Nap1l3, Saxo2, Nupr1, Matcap1, Cdk15, Nploc4, Chtop, Gmds, Zranb2, Agap3, Nsmce2, Timm10b, Serac1, Anapc10, Clcn5, Smad2, Dynlt1, Rab2a, Slc38a10, Clstn1, Gramd1b,
Mmd, Hs2st1, Ncln, Cfap58, Hcn2, Zfp444, Mllt11, Lrguk, Shc1, Atraid, Kiaa1522, Cited1, Usp21, Rnh1, Uchl1, Dhx40, Ntmt1, Ddx41, Kctd20, Cpeb3, Mypop, Taco1, Rsph1, 4930535I16Rik, 1810024B03Rik,
Slc20a1, Fam3c, Plk3, Spata13, Wls, Commd5, Mtmr14, Nipal1, Sec24b, Mgat4b, H2ac8, Aip, Mtfr1l, Syn3, Nelfa, Eya1, Vps4a, Ccdc127, Krt73, Tcirg1, Fancm, Tmem169, Rpp40, Gtf2f1, Top1mt,
Nr6a1, Zfp318, Lfng, Dusp1, Ccdc69, Cntnap5b, Map2k5, Cdx2, Nme5, Cnbd2, Abcb8, Ift54, Dhrs7, Ppp6c, Mtcl1, Dhrs1, Elf3, Shb, Lpar5, Stk16, Agxt, Bmpr2, Zranb1, Micos13, Sema4b,
Gas2l1, Rps5, Phka2, Coq9, Mtg2, Tnfrsf21, Inpp5j, Ap1g1, Cib3, Sh2d7, Eml1, C1qtnf2, Cog4, Rsad2, Mrps7, Tubgcp3, Adam15, Reps1, Pnpla3, Atp6v0b, Cox17, Pofut1, Ube4b, Uba5, Dnajb1,
Crtc2, Paqr8, Ap1m2, Adamts8, Ankrd42, Gk, S100a3, Hlcs, Parp3, Elavl1, Kcnj9, Rnf187, Zfp729a, Slc22a5, Stau2, Xpo7, Mblac1, Gabrd, Mgst3, Trpm8, Ankrd2, Comtd1, Gtpbp3, Troap, Cdc7,
Rtn3, Ncaph, Rpap1, Ift25, Trak2, Dmac2l, Nmd3, Eaf2, Pex13, Stat5b, Pi4k2b, Anapc1, Flcn, Zfand3, Rab15, Rogdi, Sack1d, Ifi35, Prcp, Lgi4, Bet1l, Elmod2, Tamm41, Nek1, Bola3,
Ptk2b, Lrfn3, Igdcc4, Rbm12b1, Brpf3, Nras, Adck1, Sp2, Spart, Art3, Pabpc1, Ankib1, Ei24, Slc25a29, Cux2, Ttr, Tpcn2, Kdm8, Atp5f1a, Acsl5, Stradb, Tmem185a, Atf3, Derl2, Kdf1,
Echdc2, Emc4, Mettl25, Cbx8, Mtmr3, Agfg2, Rtn2, Ptpn3, Pvr, Hpcal4, Sema4d, Ehf, Trim7, Mrpl41, Atp1a1, Mettl9, Six3, Cdnf, Zfp507, Hnrnpl, Nck2, Col8a1, Ing5, Suclg2, Traip
